positive regulation of intracellular protein transport
Bos taurus, Gene Ontology annotations

Any process that activates or increases the frequency, rate or extent of the directed movement of proteins within cells.

Identifier: GO:0090316
Parent terms: is a positive regulation of intracellular transport; is a regulation of intracellular protein transport; is a positive regulation of protein transport
Regulates: positively regulates intracellular protein transport
Child terms with annotated genes: positive regulation of protein import into nucleus (23); positive regulation of protein export from nucleus (8); positive regulation of endosome to plasma membrane protein transport (1)
Aspect: biological process
Evidence codes: IEA electronic annotation; ISS sequence or structural similarity

Genes annotated directly (3):
- OAZ1 (ornithine decarboxylase antizyme 1): involved in, ISS
- CEP290 (centrosomal protein 290): involved in, IEA; ISS
- PRR5L (proline rich 5 like): involved in, IEA; ISS

Genes annotated directly: involved in, IEA (11):
TPR B3GAT3 PCM1 CEP131 OAZ3 ICE1 ZFAND1 RIPOR1 PCNT KIF20B OAZ2

Further genes annotated to more specific terms (29):
- LEP (leptin)
- EFCAB7 (EF-hand calcium binding domain 7)
- PRKD1 (protein kinase D1)
- TRIM28 (tripartite motif containing 28)
- PRKCD (protein kinase C delta)
- YWHAE (tyrosine 3-monooxygenase/tryptophan 5-monooxygenase activation protein epsilon)
- PIK3R1 (phosphoinositide-3-kinase regulatory subunit 1)
- ECT2 (epithelial cell transforming 2)
- RBM22 (RNA binding motif protein 22)
- TARDBP (TAR DNA binding protein)
- JUP (junction plakoglobin)
- HDAC3 (histone deacetylase 3)
- EP300 (E1A binding protein p300)
- AKT1 (AKT serine/threonine kinase 1)
- PIK3R2 (phosphoinositide-3-kinase regulatory subunit 2)
- MLLT6 (MLLT6, PHD finger containing)
- BAG3 (BAG cochaperone 3)
- CDH1 (cadherin 1)
- PTPN22 (protein tyrosine phosphatase non-receptor type 22)
- SIRT6 (sirtuin 6)
- HCLS1 (hematopoietic cell-specific Lyn substrate 1)
- SFN (stratifin)
- CHP2 (calcineurin like EF-hand protein 2)
- ZC3H12A (zinc finger CCCH-type containing 12A)
- AKAP5 (A-kinase anchoring protein 5)
- TGFB1 (transforming growth factor beta 1)
- ZPR1 (ZPR1 zinc finger)
- CAMK1 (calcium/calmodulin dependent protein kinase I)
- XPO4 (exportin 4)
